GO term: oocyte maturation
Species: Caenorhabditis elegans
Database: Gene Ontology annotations
Description: A developmental process, independent of morphogenetic (shape) change, that is required for an oocyte to attain its fully functional state. Oocyte maturation commences after reinitiation of meiosis commonly starting with germinal vesicle breakdown, and continues up to the second meiotic arrest prior to fertilization.
Identifier: GO:0001556
Parent terms: is a developmental process involved in reproduction; is a cell maturation; part of oocyte development
Aspect: biological process
Evidence codes: IDA direct assay; IEA electronic annotation; IGI genetic interaction; IMP mutant phenotype; NAS non-traceable author statement

Genes annotated directly (23):
- ife-1 (Eukaryotic translation initiation factor 4E-1;eIF-4F 25 kDa subunit): involved in, IMP PMID:19383718
- inx-22 (Innexin): acts upstream of or within negative effect, IMP PMID:19502483
- cyb-1 (G2/mitotic-specific cyclin-B1): involved in, IGI with cyb-2.1, cyb-2.2, cyb-3 PMID:16421191
- msp-38 (Major sperm protein 38): involved in, IDA PMID:11251118; IEA
- cyb-3 (G2/mitotic-specific cyclin-B3): involved in, IGI with cyb-1, cyb-2.1, cyb-2.2 PMID:16421191
- inx-14 (Innexin-14): acts upstream of or within negative effect, IMP PMID:19502483
- itr-1 (Inositol 1,4,5-trisphosphate receptor itr-1): involved in, IGI with fog-2 PMID:16267094
- cyb-2.1 (G2/mitotic-specific cyclin-B): involved in, IGI with cyb-1, cyb-2.2, cyb-3 PMID:16421191
- mbk-2 (Dual specificity tyrosine-phosphorylation-regulated kinase mbk-2): involved in, NAS PMID:19879842
- vab-1 (Ephrin receptor 1): involved in, IMP PMID:12533508
- msp-77 (Major sperm protein 77/79): involved in, IDA PMID:11251118; IEA
- ceh-18 (Homeobox protein ceh-18;POU domain protein): acts upstream of or within positive effect, IMP PMID:19502483 | involved in, IMP PMID:9405097
- wee-1.3 (Membrane-associated tyrosine- and threonine-specific cdc2-inhibitory kinase wee-1.3): involved in, IMP PMID:16421191
- acy-4 (adenylate cyclase): acts upstream of or within positive effect, IMP PMID:19502483
- mpk-1 (Mitogen-activated protein kinase mpk-1): involved in, IMP PMID:18073423
- msp-79 (Major sperm protein 77/79): involved in, IDA PMID:11251118; IEA
- cdk-1 (Cyclin-dependent kinase 1): involved in, IMP PMID:16421191
- egg-5 (Inactive protein-tyrosine phosphatase egg-5): involved in, NAS PMID:19879842
- oma-2 (CCCH-type zinc finger protein oma-2): involved in, IGI with oma-1 PMID:11702779
- egg-4 (Inactive protein-tyrosine phosphatase egg-4): involved in, NAS PMID:19879842
- oma-1 (CCCH-type zinc finger protein oma-1): involved in, IGI with oma-2 PMID:11702779
- egg-3 (Protein tyrosine phosphatase-like protein egg-3): involved in, NAS PMID:19879842
- cyb-2.2 (Cyclin N-terminal domain-containing protein): involved in, IGI with cyb-1, cyb-2.1, cyb-3 PMID:16421191

Genes annotated directly: involved in, IEA (29):
msp-10, msp-113, msp-142, msp-152, msp-19, msp-3, msp-31, msp-32, msp-33, msp-36, msp-40, msp-45, msp-49, msp-50, msp-51, msp-53, msp-55, msp-56, msp-57, msp-59, msp-63, msp-64, msp-65, msp-76, msp-78,
msp-81, Y59E9AR.1, Y59E9AR.7, Y59H11AM.1

Complexes and other annotated entities (1):
- Egg-3/4/5 MBK-2 complex: involved in, NAS PMID:19879842
